Set: HAVCR2
Species: Homo sapiens
Database: Enrichr library BioPlex 2017
Set type: proteins that physically interact with the named protein or belong to its complex
Resource: http://bioplex.hms.harvard.edu/

Genes (64):
- ACVR2A (activin A receptor type 2A)
- AGBL5 (AGBL carboxypeptidase 5)
- AGPAT1 (1-acylglycerol-3-phosphate O-acyltransferase 1)
- ATP13A2 (ATPase cation transporting 13A2)
- BMPR1A (bone morphogenetic protein receptor type 1A)
- CERK (ceramide kinase)
- CISD3 (CDGSH iron sulfur domain 3)
- CLDND1 (claudin domain containing 1)
- CNKSR3 (CNKSR family member 3)
- CNTNAP1 (contactin associated protein 1)
- DDX11L8 (DEAD/H-box helicase 11 like 8 (pseudogene))
- DENND6A (DENN domain containing 6A)
- DGKQ (diacylglycerol kinase theta)
- DIP2A (DIP2 acetate--CoA ligase A)
- DIP2B (DIP2 acetate--CoA ligase B (putative))
- ERBB2 (erb-b2 receptor tyrosine kinase 2)
- EXPH5 (exophilin 5)
- GOLGA7 (golgin A7)
- IL1RAP (interleukin 1 receptor accessory protein)
- JAK1 (Janus kinase 1)
- KDM1B (lysine demethylase 1B)
- LGR4 (leucine rich repeat containing G protein-coupled receptor 4)
- LPCAT4 (lysophosphatidylcholine acyltransferase 4)
- MAP3K21 (mitogen-activated protein kinase kinase kinase 21)
- MELK (maternal embryonic leucine zipper kinase)
- MTMR1 (myotubularin related protein 1)
- MYADM (myeloid associated differentiation marker)
- MYO1D (myosin ID)
- NISCH (nischarin)
- NOCT (nocturnin)
- PHLPP1 (PH domain and leucine rich repeat protein phosphatase 1)
- PI4K2B (phosphatidylinositol 4-kinase type 2 beta)
- PIGA (phosphatidylinositol glycan anchor biosynthesis class A)
- PIGM (phosphatidylinositol glycan anchor biosynthesis class M)
- PIK3C2A (phosphatidylinositol-4-phosphate 3-kinase catalytic subunit type 2 alpha)
- PIK3CA (phosphatidylinositol-4,5-bisphosphate 3-kinase catalytic subunit alpha)
- PIK3CB (phosphatidylinositol-4,5-bisphosphate 3-kinase catalytic subunit beta)
- PIK3R1 (phosphoinositide-3-kinase regulatory subunit 1)
- PIK3R2 (phosphoinositide-3-kinase regulatory subunit 2)
- PIK3R3 (phosphoinositide-3-kinase regulatory subunit 3)
- PKN2 (protein kinase N2)
- PKN3 (protein kinase N3)
- PKP2 (plakophilin 2)
- PKP4 (plakophilin 4)
- PLD2 (phospholipase D2)
- PLEKHH3 (pleckstrin homology, MyTH4 and FERM domain containing H3)
- PNPLA6 (patatin like domain 6, lysophospholipase)
- RHOBTB3 (Rho related BTB domain containing 3)
- RIPK4 (receptor interacting serine/threonine kinase 4)
- SBF1 (SET binding factor 1)
- SLC20A2 (solute carrier family 20 member 2)
- SLC67A1 (solute carrier family 67 member 1)
- SNX17 (sorting nexin 17)
- TCAF2 (TRPM8 channel associated factor 2)
- TIGD5 (tigger transposable element derived 5)
- TSPAN7 (tetraspanin 7)
- TTF2 (transcription termination factor 2)
- TYK2 (tyrosine kinase 2)
- UTP18 (UTP18 small subunit processome component)
- UTP4 (UTP4 small subunit processome component)
- WDR36 (WD repeat domain 36)
- WDR44 (WD repeat domain 44)
- ZDHHC5 (zDHHC palmitoyltransferase 5)
- ZMYM6 (zinc finger MYM-type containing 6)
